GO term: Dsl1/NZR complex
Species: Danio rerio
Database: Gene Ontology annotations
Description: A multisubunit tethering complex, i.e. a protein complex involved in mediating the initial interaction between vesicles and the membranes with which they fuse, that is involved in trafficking from the Golgi apparatus to the ER. In Saccharomyces cerevisiae the Dsl1p complex contains Dsl1p, Tip20p, and Sec39p.
Identifier: GO:0070939
Synonyms: Dsl1p complex; NZR complex
Parent terms: is a vesicle tethering complex; is a endoplasmic reticulum protein-containing complex
Aspect: cellular component
Evidence codes: IBA biological aspect of ancestor

Genes annotated directly (1):
- nbas (NBAS subunit of NRZ tethering complex): part of, IBA
